# PMC2896911__F8

Organism: Homo sapiens
Source: Harmonizome dataset PFOCR Pathway Figure Associations 2023
Set type: pathway

Regulatory network that links the activities of an ensemble of transcriptional regulators, signaling components and survival factors in developing B cells into a common pathway (Pathway Figure Optical Character Recognition, )

Genes (40):
ERG, EGR1, SYK, RUNX3, ETS2, IRF8, SOX4, BLK, ID2, TCF7, STAT3, BLNK, NOTCH1, BCL6, GATA3, CXCR4, RAG1, HDAC7, CD79B, E2F2, CD79A, IRF4, POU2F1, SIRT3, PTEN,
VPREB3, VPREB1, EZH2, LEF1, CEBPB, PAX5, FOXO1, CD19, RUNX2, CTCF, HOXA7, ETS1, BCL11A, BCL2, ID3

Study: PMC2896911
Link: https://pfocr.wikipathways.org/figures/PMC2896911__F8.html
